Gamma-carboxylation of protein precursors
Rattus norvegicus, Reactome, Enrichment Map gene sets

Identifier: R-RNO-159740.1
Note: members projected from human orthologs

Genes (9):
Ggcx, F9, Pros1, F7, Proz, Bglap, Proc, F10, F2
